Organism: Homo sapiens
Source: Harmonizome dataset DISEASES Text-mining Gene-Disease Association Evidence Scores
Set type: disease
Association: gene-disease associations from automated text-mining of biomedical literature
Measurement: association by text-mining

Genes (41):
- GFAP (glial fibrillary acidic protein)
- CRYAB (crystallin alpha B)
- DES (desmin)
- MLC1 (modulator of VRAC current 1)
- HSH2D (hematopoietic SH2 domain containing)
- MAP3K10 (mitogen-activated protein kinase kinase kinase 10)
- SYNM (synemin)
- MAP3K13 (mitogen-activated protein kinase kinase kinase 13)
- BFSP2 (beaded filament structural protein 2)
- MAP3K12 (mitogen-activated protein kinase kinase kinase 12)
- NLGN3 (neuroligin 3)
- GCLM (glutamate-cysteine ligase modifier subunit)
- SLC1A2 (solute carrier family 1 member 2)
- HGFAC (HGF activator)
- COL4A1 (collagen type IV alpha 1 chain)
- DNM2 (dynamin 2)
- ARSA (arylsulfatase A)
- GAN (gigaxonin)
- CDIPT (CDP-diacylglycerol--inositol 3-phosphatidyltransferase)
- LMNB1 (lamin B1)
- ASPA (aspartoacylase)
- CASP6 (caspase 6)
- HDAC6 (histone deacetylase 6)
- DNAJB1 (DnaJ heat shock protein family (Hsp40) member B1)
- CRYAA (crystallin alpha A)
- RICTOR (RPTOR independent companion of MTOR complex 2)
- F2RL1 (F2R like trypsin receptor 1)
- GAD1 (glutamate decarboxylase 1)
- FABP3 (fatty acid binding protein 3)
- MTOR (mechanistic target of rapamycin kinase)
- LAMA2 (laminin subunit alpha 2)
- AIF1 (allograft inflammatory factor 1)
- PTPN1 (protein tyrosine phosphatase non-receptor type 1)
- CSF1R (colony stimulating factor 1 receptor)
- EDNRB (endothelin receptor type B)
- NFE2L2 (NFE2 like bZIP transcription factor 2)
- MTR (5-methyltetrahydrofolate-homocysteine methyltransferase)
- HEXA (hexosaminidase subunit alpha)
- TARDBP (TAR DNA binding protein)
- KRT14 (keratin 14)
- LTA (lymphotoxin alpha)

Set: alexander disease
A leukodystrophy that is characterized by the destruction of white matter and the formation of Rosenthal fibers consisting of abnormal clumps of protein that accumulate in astrocytes. (Human Disease Ontology, DOID_4252)
